Organism: Mus musculus
Source: Mouse Genome Informatics, Mammalian Phenotype annotations of single-gene genotypes

Genes whose perturbation gives this phenotype (4):
- Slc12a6 (solute carrier family 12, member 6): Slc12a6<tm1Tjj>/Slc12a6<tm1Tjj> PMID:14532115
- Slc33a1 (solute carrier family 33 (acetyl-CoA transporter), member 1): Slc33a1<tm1.1Lpu>/Slc33a1<+> PMID:24828632
- tor (tortured): tor/tor
- Wt (waltzer-type): Wt/Wt PMID:5814491

Phenotype: spinal cord degeneration
a retrogressive impairment of function or destruction of the spinal cord
Identifier: MP:0012712
Parent terms: is a abnormal spinal cord morphology
